GO term: asperthecin biosynthetic process
Species: Aspergillus nidulans FGSC A4
Database: Gene Ontology annotations
Description: The chemical reactions and pathways resulting in the formation of asperthecin, an anthraquinone pigment obtained from the mould Aspergillus nidulans.
Identifier: GO:0036184
Synonyms: asperthecin biosynthesis; asperthecin formation; asperthecin synthesis
Parent terms: is a asperthecin metabolic process; is a ketone biosynthetic process; is a secondary metabolite biosynthetic process; is a phenol-containing compound biosynthetic process
Aspect: biological process
Evidence codes: IGI genetic interaction; IMP mutant phenotype

Genes annotated directly (6):
- aptC: acts upstream of or within, IMP PMID:18978088
- rsmA (protein rsmA): acts upstream of or within, IMP PMID:22283524; IMP PMID:23154967
- aptB: acts upstream of or within, IMP PMID:18978088
- aptA: acts upstream of or within, IMP PMID:18978088
- aflR: acts upstream of or within, IGI with AspGD:ASPL0000075795 PMID:22283524
- napA: acts upstream of or within, IMP PMID:23154967
